RNA polymerase I cis-regulatory region sequence-specific DNA binding
Schizosaccharomyces pombe, Gene Ontology annotations

Binding to a specific upstream regulatory DNA sequence (transcription factor recognition sequence or binding site) located in cis relative to the transcription start site (i.e., on the same strand of DNA) of a gene transcribed by RNA polymerase I. RNA polymerase I elements are referred to either enhancers or upstream control element (UCE, or alternately referred to as the upstream element).

Identifier: GO:0001165
Parent terms: is a RNA polymerase I transcription regulatory region sequence-specific DNA binding
Aspect: molecular function
Evidence codes: IBA biological aspect of ancestor

Genes annotated directly (1):
- spp27 (RNA polymerase I upstream activation factor complex subunit Spp27): enables, IBA
